Organism: Xenopus tropicalis
Source: Alliance of Genome Resources disease annotations
Evidence codes: IEA electronic annotation

Associated genes (1):
- lhb (luteinizing hormone subunit beta): implicated via orthology, IEA based on LHB (Hsa)

Disease: hypogonadotropic hypogonadism 23 with or without anosmia
A hypogonadotropic hypogonadism that has material basis in homozygous or compound heterozygous mutation in the LHB gene on chromosome 19q13.
Identifier: DOID:0090091
Synonyms: 46,XY disorder of sex development due to LHB deficiency; 46,XY disorder of sex development due to luteinizing hormone subunit beta deficiency; 46,XY DSD due to LHB deficiency; 46,XY DSD due to luteinizing hormone subunit beta deficiency; fertile eunuch syndrome; HH23
Parent terms: is a autosomal recessive disease; is a hypogonadotropic hypogonadism; is a syndrome; is a eunuchism
